Organism: Homo sapiens
Source: GeneSigDB
Tissue: Lung
Study organism: Human
Platform: Agilent_HumanGenome
Source paper: PMID 20023704, Figure1a1

Genes (9):
- AREG (amphiregulin)
- ARRDC4 (arrestin domain containing 4)
- DKK1 (dickkopf Wnt signaling pathway inhibitor 1)
- DUSP5 (dual specificity phosphatase 5)
- GDF15 (growth differentiation factor 15)
- IGFBP3 (insulin like growth factor binding protein 3)
- NNAT (neuronatin)
- PHLDA1 (pleckstrin homology like domain family A member 1)
- S100A2 (S100 calcium binding protein A2)

Signature: Lung_Caceres10_9genes
Figure 1a. Selected genes meeting the described criteria  in both resistant cell lines (H23/H460) or in each cell line independently (H23 or H460)
